Organism: Homo sapiens
Source: Orphanet rare diseases and associated genes

Associated genes (1):
- ERC1 (ELKS/RAB6-interacting/CAST family member 1): role in the phenotype, PMID:22713806

Disease: Distal deletion 12p syndrome
A rare partial autosomal monosomy characterized by language development delay with childhood apraxia of speech, mild intellectual disability, behavourial abnormalities (autistic spectrum disorder, attention deficit hyperactivity disorder, anxiety) and mildly dysmorphic nonspecific features. Additional clinical features may include muscular hypotonia and joint laxity, hernias and microcephaly.
Identifier: ORPHA:280325
Parent terms: is a Partial deletion of the short arm of chromosome 12 syndrome
